Organism: Mus musculus
Source: TFLink, small- and large-scale evidence

Targets (26):
Adamtsl4, Aig1, C1qtnf1, Casp3, Cetn4, Cp, Eps8, Fancc, Glis3, Gsto1, Hrc, Kif21a, Lpp, Ltbp1, Met, Mpzl1, Mtus1, Ptpn22, Sec61bl, Senp1, Slc13a4, Slc25a21, Smurf1, Sox6, Tcf4,
Vdr

Transcription factor: Sox15 (SRY (sex determining region Y)-box 15)
